SLV-310
Homo sapiens, Probes & Drugs

Targets (17):
- ADRA1A (adrenoceptor alpha 1A): biochemical pActivity 8.5
- ADRA1B (adrenoceptor alpha 1B): biochemical pActivity 8.5
- ADRA1D (adrenoceptor alpha 1D): biochemical pActivity 8.5
- ADRA2A (adrenoceptor alpha 2A): biochemical pActivity 6.6
- ADRA2B (adrenoceptor alpha 2B): biochemical pActivity 6.6
- ADRA2C (adrenoceptor alpha 2C): biochemical pActivity 6.6
- DRD2 (dopamine receptor D2): cellular pActivity 8.15
- DRD3 (dopamine receptor D3): cellular pActivity 9.1
- DRD4 (dopamine receptor D4): cellular pActivity 7.1
- HRH1 (histamine receptor H1): biochemical pActivity 7.5
- HTR1A (5-hydroxytryptamine receptor 1A): cellular pActivity 8.6
- HTR2A (5-hydroxytryptamine receptor 2A): cellular pActivity 7.0
- HTR2B (5-hydroxytryptamine receptor 2B): cellular pActivity 8.8
- HTR2C (5-hydroxytryptamine receptor 2C): cellular pActivity 7.4
- HTR6 (5-hydroxytryptamine receptor 6): cellular pActivity 6.4
- HTR7 (5-hydroxytryptamine receptor 7): cellular pActivity 7.0
- SLC6A4 (solute carrier family 6 member 4): biochemical pActivity 9.22; cellular pActivity 9.1
